# Brain Hypoxia-Ischemia

Organism: Rattus norvegicus
Source: Rat Genome Database disease ontology annotations
Evidence codes: IDA direct assay; IEP expression pattern; IMP mutant phenotype; ISO sequence orthology

A disorder characterized by a reduction of oxygen in the blood combined with reduced blood flow (ISCHEMIA) to the brain from a localized obstruction of a cerebral artery or from systemic hypoperfusion. Prolonged hypoxia-ischemia is associated with ISCHEMIC ATTACK, TRANSIENT; BRAIN INFARCTION; BRAIN EDEMA; COMA; and other conditions.

Genes annotated directly (105):
- Acvr2b (activin A receptor type 2B): severity, ISO PMID:27957679
- Ada (adenosine deaminase): IEP PMID:25720338
- Adk (adenosine kinase): IEP PMID:25720338
- Adnp (activity-dependent neuroprotector homeobox): IDA PMID:16938277
- Adora1 (adenosine A1 receptor): IEP PMID:25720338
- Agtr2 (angiotensin II receptor, type 2): IMP PMID:22569153
- Aif1 (allograft inflammatory factor 1): IEP PMID:19447505
- Aifm1 (apoptosis inducing factor, mitochondria associated 1): IEP PMID:12871572; IEP PMID:28108258
- Bax (BCL2 associated X, apoptosis regulator): treatment, IEP PMID:21189961; IEP PMID:24089674; IEP PMID:29635023
- Bcan (brevican): IEP PMID:15817274
- Bcl2 (BCL2, apoptosis regulator): treatment, IEP PMID:21189961; IEP PMID:24089674; IEP PMID:29635023
- Bcl2l1 (Bcl2-like 1): IDA PMID:24195677
- Becn1 (beclin 1): IEP PMID:22449108; IEP PMID:25919564
- Bmal1 (basic helix-loop-helix ARNT like 1): IEP PMID:23336172
- Bmp4 (bone morphogenetic protein 4): IEP PMID:23236544
- Casp1 (caspase 1): IEP PMID:23046993
- Casp12 (caspase 12): IDA PMID:18603371
- Casp3 (caspase 3): IDA PMID:18603371; IEP PMID:23046993 | treatment, IEP PMID:21189961; IEP PMID:24089674; IEP PMID:27216999; 1 more
- Casp8 (caspase 8): IEP PMID:23046993 | treatment, IEP PMID:29635023
- Casp9 (caspase 9): IEP PMID:23046993 | treatment, IEP PMID:24089674
- Cast (calpastatin): IEP PMID:10318818
- Cat (catalase): treatment, ISO PMID:21978706
- Ccl2 (C-C motif chemokine ligand 2): IEP PMID:9270493
- Ccr2 (C-C motif chemokine receptor 2): IEP PMID:18095591
- Ccr5 (C-C motif chemokine receptor 5): IEP PMID:16516309
- Cdk5r1 (cyclin-dependent kinase 5 regulatory subunit 1): treatment, IMP PMID:25665755
- Clock (clock circadian regulator): IEP PMID:23336172
- Cnp (2',3'-cyclic nucleotide 3' phosphodiesterase): IEP PMID:19747899
- Crp (C-reactive protein): ISO PMID:20220110
- Cs (citrate synthase): IDA PMID:15132986 | treatment, IDA PMID:15569775
- Csf1r (colony stimulating factor 1 receptor): IEP PMID:33101590 | exacerbates, IMP PMID:32522286
- Cxcr3 (C-X-C motif chemokine receptor 3): IEP PMID:17549754
- Daxx (death-domain associated protein): IMP PMID:21843499
- Dnmt3a (DNA methyltransferase 3 alpha): IEP PMID:23716065
- Egr1 (early growth response 1): IEP PMID:7684483
- Eif2s1 (eukaryotic translation initiation factor 2 subunit alpha): IDA PMID:8092984
- Epha4 (Eph receptor A4): IEP PMID:21736568
- Epo (erythropoietin): IEP PMID:24034924 | treatment, ISO PMID:22156696
- Ero1a (endoplasmic reticulum oxidoreductase 1 alpha): IEP PMID:12694393
- Fadd (Fas associated via death domain): treatment, IEP PMID:29635023
- Fas (Fas cell surface death receptor): IEP PMID:21843499
- Fos (Fos proto-oncogene, AP-1 transcription factor subunit): IEP PMID:25262910
- Foxo3 (forkhead box O3): IEP PMID:24229603
- Fst (follistatin): IEP PMID:10415398
- Ghr (growth hormone receptor): IEP PMID:19524466
- Grin1 (glutamate ionotropic receptor NMDA type subunit 1): IEP PMID:19761817
- Grin2a (glutamate ionotropic receptor NMDA type subunit 2A): IEP PMID:19761817
- Grin2b (glutamate ionotropic receptor NMDA type subunit 2B): IEP PMID:19761817
- Gsn (gelsolin): severity, ISO PMID:29466895
- Hcn1 (hyperpolarization-activated cyclic nucleotide-gated potassium channel 1): IEP PMID:19892002
- Hdac3 (histone deacetylase 3): IEP PMID:23716065
- Hif1a (hypoxia inducible factor 1 subunit alpha): IEP PMID:18210138; IEP PMID:31784544; ISO from CTD PMID:23694759 | treatment, IDA PMID:19595151
- Hmox1 (heme oxygenase 1): treatment, IEP PMID:25447631
- Hsp90aa1 (heat shock protein 90 alpha family class A member 1): ISO PMID:33008433
- Hspa1a (heat shock protein family A (Hsp70) member 1A): IEP PMID:22526757
- Hspa1b (heat shock protein family A (Hsp70) member 1B): IMP PMID:16397188
- Igf1 (insulin-like growth factor 1): IEP PMID:19766709 | treatment, IDA PMID:23694759; ISO PMID:11672597
- Igf2 (insulin-like growth factor 2): disease progression, ISO PMID:16787587
- Igfbp3 (insulin-like growth factor binding protein 3): IEP PMID:10709766
- Il1b (interleukin 1 beta): IEP PMID:23110519
- Il6 (interleukin 6): severity, ISO PMID:22117975
- Inhba (inhibin subunit beta A): IEP PMID:10415398 | severity, ISO PMID:27957679 | treatment, ISO PMID:10415398
- Irak1 (interleukin-1 receptor-associated kinase 1): ISO from CTD PMID:21925238
- Irak4 (interleukin-1 receptor-associated kinase 4): ISO from CTD PMID:21925238
- Ireb2 (iron responsive element binding protein 2): IEP PMID:27602087
- Kdr (kinase insert domain receptor): IMP PMID:21277350
- Map1lc3a (microtubule-associated protein 1 light chain 3 alpha): IEP PMID:25919564
- Map2 (microtubule-associated protein 2): IDA PMID:21300124
- Map3k5 (mitogen-activated protein kinase kinase kinase 5): IEP PMID:21843499
- Map3k7 (mitogen activated protein kinase kinase kinase 7): IEP PMID:32734729
- Mapt (microtubule-associated protein tau): treatment, IDA PMID:25665755
- Mbd2 (methyl-CpG binding domain protein 2): IEP PMID:23716065
- Mbp (myelin basic protein): IEP PMID:23715956
- Mir140 (microRNA 140): severity, ISO PMID:34331407
- Mir17 (microRNA 17): ISO PMID:35085690
- Mir210 (microRNA 210): disease progression, IMP PMID:24089674; ISO PMID:29568675; ISO PMID:33402183 | treatment, IMP PMID:26875527
- Mmp3 (matrix metallopeptidase 3): treatment, IEP PMID:21038694
- Mpo (myeloperoxidase): IEP PMID:25720338
- Naglu (N-acetyl-alpha-glucosaminidase): IEP PMID:25720338
- Nos2 (nitric oxide synthase 2): ISO from CTD PMID:23694759
- Nrf1 (nuclear respiratory factor 1): IEP PMID:18723421
- Ntrk1 (neurotrophic receptor tyrosine kinase 1): IEP PMID:19633950
- Pdgfb (platelet derived growth factor subunit B): IEP PMID:10215166
- Plat (plasminogen activator, tissue type): onset, IEP PMID:18467699
- Plau (plasminogen activator, urokinase): IDA PMID:19587273; IEP PMID:18467699
- Ppp1r1b (protein phosphatase 1, regulatory (inhibitor) subunit 1B): IEP PMID:23153068
- Prkdc (protein kinase, DNA-activated, catalytic subunit): treatment, IMP PMID:30485360
- Prkdc<em1Sage>: treatment, IMP PMID:30485360
- Ptpn5 (protein tyrosine phosphatase, non-receptor type 5): IEP PMID:10537057
- Ptprz1 (protein tyrosine phosphatase, receptor type Z1): IEP PMID:16041802
- Rnf146 (ring finger protein 146): IEP PMID:28108258
- Robo1 (roundabout guidance receptor 1): exacerbates, IMP PMID:31356825
- S100b (S100 calcium binding protein B): severity, ISO PMID:14707571; ISO PMID:29568675
- Serpine1 (serpin family E member 1): ISO PMID:19587273
- Slc9a1 (solute carrier family 9 member A1): IMP PMID:20883671
- Slit2 (slit guidance ligand 2): treatment, IEP PMID:31356825
- Spi1 (Spi-1 proto-oncogene): IEP PMID:10713349
- Srgap1 (SLIT-ROBO Rho GTPase activating protein 1): exacerbates, IMP PMID:31356825
- Tf (transferrin): treatment, ISO PMID:22736466
- Tfam (transcription factor A, mitochondrial): IEP PMID:18723421
- Tlr2 (toll-like receptor 2): IEP PMID:25530127; IEP PMID:26475712; ISO PMID:28139935
- Tlr4 (toll-like receptor 4): IEP PMID:25530127
- Trpc6 (transient receptor potential cation channel, subfamily C, member 6): IEP PMID:31784544
- Vegfa (vascular endothelial growth factor A): ISO from CTD PMID:23694759
- Zeb2 (zinc finger E-box binding homeobox 2): IEP PMID:31784544; IMP PMID:34852714

Further genes annotated to more specific terms (1):
- Pnpo (pyridoxamine 5'-phosphate oxidase)

Identifier: DOID:9003676
Synonyms: Anoxic Ischemic Encephalopathy; Brain Anoxia Ischemia; Cerebral Anoxia Ischemia; Cerebral Hypoxia Ischemia; Cerebral Ischemia-Anoxias; Hypoxic Ischemic Encephalopathy
Parent terms: is a brain ischemia; is a Brain Hypoxia
Child terms with annotated genes: pyridoxamine 5'-phosphate oxidase deficiency (1)
